Set: telomeres
Species: Homo sapiens
Database: Harmonizome dataset GeneRIF Biological Term Annotations
Set type: biological term
Association: gene-biological term associations from literature-supported statements describing functions of genes
Measurement: association by literature curation

Genes (85):
- RAD21 (RAD21 cohesin complex component)
- MUS81 (MUS81 structure-specific endonuclease subunit)
- NOTCH1 (notch receptor 1)
- H3-4 (H3.4 histone, cluster member)
- UPF1 (UPF1 RNA helicase and ATPase)
- ATR (ATR checkpoint kinase)
- RTEL1 (regulator of telomere elongation helicase 1)
- HFE (homeostatic iron regulator)
- RAD50 (RAD50 double strand break repair protein)
- SF3B1 (splicing factor 3b subunit 1)
- CTC1 (CST telomere replication complex component 1)
- HDAC5 (histone deacetylase 5)
- DAXX (death domain associated protein)
- EXO1 (exonuclease 1)
- TERF1 (telomeric repeat binding factor 1)
- PINX1 (PIN2 (TERF1) interacting telomerase inhibitor 1)
- ACD (ACD shelterin complex subunit and telomerase recruitment factor)
- CTNNB1 (catenin beta 1)
- POT1 (protection of telomeres 1)
- ZNF827 (zinc finger protein 827)
- IL21 (interleukin 21)
- ORC1 (origin recognition complex subunit 1)
- NEIL1 (nei like DNA glycosylase 1)
- STN1 (STN1 subunit of CST complex)
- RLIM (ring finger protein, LIM domain interacting)
- FSHMD1A (facioscapulohumeral muscular dystrophy 1A)
- TPP1 (tripeptidyl peptidase 1)
- TNFSF10 (TNF superfamily member 10)
- TINF2 (TERF1 interacting nuclear factor 2)
- FANCD2 (FA complementation group D2)
- ZNF365 (zinc finger protein 365)
- RPA1 (replication protein A1)
- TOP3A (DNA topoisomerase III alpha)
- BANF1 (barrier to autointegration nuclear assembly factor 1)
- ASF1B (anti-silencing function 1B histone chaperone)
- CDK1 (cyclin dependent kinase 1)
- CHRNA3 (cholinergic receptor nicotinic alpha 3 subunit)
- BICD1 (BICD cargo adaptor 1)
- TERF2 (telomeric repeat binding factor 2)
- NEIL3 (nei like DNA glycosylase 3)
- AGTR1 (angiotensin II receptor type 1)
- CBX3 (chromobox 3)
- TERC (telomerase RNA component)
- CSNK2A1 (casein kinase 2 alpha 1)
- RAD54L (RAD54 like)
- CTF1 (cardiotrophin 1)
- TERF2IP (TERF2 interacting protein)
- DUX4L1 (double homeobox 4 like 1 (pseudogene))
- TOP2A (DNA topoisomerase II alpha)
- PML (PML nuclear body scaffold)
- AKT1 (AKT serine/threonine kinase 1)
- MRE11 (MRE11 double strand break repair nuclease)
- BLM (BLM RecQ like helicase)
- NBN (nibrin)
- SMC6 (structural maintenance of chromosomes 6)
- SLX4 (SLX4 structure-specific endonuclease subunit)
- VEGFA (vascular endothelial growth factor A)
- TNKS (tankyrase)
- SIRT6 (sirtuin 6)
- ASF1A (anti-silencing function 1A histone chaperone)
- CDKN2A (cyclin dependent kinase inhibitor 2A)
- RAP1A (RAP1A, member of RAS oncogene family)
- SUMO2 (small ubiquitin like modifier 2)
- ATM (ATM serine/threonine kinase)
- WRAP53 (WD repeat containing antisense to TP53)
- TMPO (thymopoietin)
- PROM1 (prominin 1)
- DCLRE1B (DNA cross-link repair 1B)
- FEN1 (flap structure-specific endonuclease 1)
- SMC5 (structural maintenance of chromosomes 5)
- ATRX (ATRX chromatin remodeler)
- TERT (telomerase reverse transcriptase)
- TCEAL7 (transcription elongation factor A like 7)
- EGF (epidermal growth factor)
- SUMO3 (small ubiquitin like modifier 3)
- H2AX (H2A.X variant histone)
- TP53 (tumor protein p53)
- SELL (selectin L)
- U2AF2 (U2 small nuclear RNA auxiliary factor 2)
- CDC25C (cell division cycle 25C)
- MEN1 (menin 1)
- TEN1 (TEN1 subunit of CST complex)
- KDM1A (lysine demethylase 1A)
- WRN (WRN RecQ like helicase)
- GAPDH (glyceraldehyde-3-phosphate dehydrogenase)
